Organism: Gallus gallus
Source: Gene Ontology annotations
Aspect: molecular function
Evidence codes: IDA direct assay

Genes annotated directly (1):
- HPRT1 (hypoxanthine phosphoribosyltransferase 1): enables, IDA PMID:3996588

GO term: guanine binding
Binding to guanine.
Identifier: GO:0002057
Parent terms: is a purine nucleobase binding
